# acetylcholinesterase activity

Organism: Danio rerio
Source: Gene Ontology annotations
Aspect: molecular function
Evidence codes: IBA biological aspect of ancestor; IDA direct assay; IEA electronic annotation; IMP mutant phenotype

Catalysis of the reaction: acetylcholine + H2O = choline + acetate.

Genes annotated directly (1):
- ache (acetylcholinesterase (Yt blood group)): enables, IDA PMID:11016933; IMP PMID:11753420; IMP PMID:16470869; IMP PMID:29371671; 2 more

Identifier: GO:0003990
Parent terms: is a cholinesterase activity
